# H3K4me3_CD4 Naive Primary Cells (part 2 of 2)

Organism: Homo sapiens
Source: Harmonizome dataset Roadmap Epigenomics Histone Modification Site Profiles
Set type: histone modification site profile
Association: gene-histone modification site profile associations by modification of histone near gene in cell or tissue
Measurement: histone DNA-binding by ChIP-seq

Genes, continued:
MOSMO, MOSPD2, MPC1, MPC2, MPHOSPH10, MPHOSPH6, MPI, MPND, MPP3, MPPE1, MPST, MPV17, MPV17L2, MRAS, MRC2, MRE11, MRI1, MRM2, MRNIP, MROH8, MRPL11, MRPL12, MRPL13, MRPL15, MRPL16,
MRPL18, MRPL19, MRPL2, MRPL20, MRPL21, MRPL24, MRPL27, MRPL3, MRPL32, MRPL35, MRPL37, MRPL38, MRPL39, MRPL4, MRPL45, MRPL45P2, MRPL46, MRPL47, MRPL49, MRPL51, MRPL52, MRPL55, MRPL58, MRPL9, MRPS10,
MRPS11, MRPS14, MRPS15, MRPS16, MRPS17, MRPS2, MRPS21, MRPS23, MRPS24, MRPS25, MRPS26, MRPS27, MRPS28, MRPS35, MRPS7, MRPS9, MRRF, MSANTD2, MSANTD3, MSH2, MSI2, MSMO1, MSRB1, MSRB3, MST1R,
MSTO1, MT1DP, MT1E, MT1F, MT1L, MTARC2, MTBP, MTCH2, MTCP1, MTERF1, MTERF2, MTF1, MTFMT, MTFR1, MTFR1L, MTFR2, MTG2, MTHFD1, MTHFD2L, MTHFS, MTHFSD, MTIF2, MTMR1, MTMR10, MTMR12,
MTNAP1, MTO1, MTRES1, MTREX, MTRF1, MTRF1L, MTRFR, MTSS1, MTTP, MTURN, MTX1, MTX3, MVB12A, MVB12B, MVD, MVK, MX1, MXD1, MXD3, MXD4, MYBBP1A, MYCBP, MYCBPAP, MYCL, MYCNOS,
MYEF2, MYH7B, MYLK-AS1, MYO10, MYO18A, MYO1B, MYO1D, MYO1E, MYO5A, MYO6, MYO9B, MYOF, MYRF, MZF1, MZT1, MZT2A, MZT2B, N4BP2, NAA20, NAA38, NAA40, NAA80, NABP1, NADK, NAGPA,
NANOS1, NAP1L3, NAPEPLD, NAPG, NAPRT, NAT10, NAT14, NATD1, NAXE, NBAS, NBEAL1, NBR2, NCAPD2, NCAPH, NCBP3, NCKAP1L, NCKAP5L, NCKIPSD, NCMAP, NCOA5, NCOA7, NCOR1, NCOR2, NCR3LG1, NCSTN,
NDC1, NDC80, NDOR1, NDP, NDRG3, NDST2, NDUFA13, NDUFA2, NDUFA3, NDUFA6, NDUFA7, NDUFA8, NDUFA9, NDUFAF1, NDUFAF2, NDUFAF3, NDUFAF5, NDUFAF6, NDUFAF7, NDUFAF8, NDUFB11, NDUFB3, NDUFB5, NDUFB9, NDUFS1,
NDUFS3, NDUFS4, NDUFS5, NDUFS7, NDUFS8, NDUFV1, NDUFV3, NECAB3, NECTIN1, NECTIN2, NECTIN3, NEDD1, NEDD4, NEDD4L, NEFL, NEIL2, NEIL3, NEK2, NEK3, NEK4, NEK9, NELFB, NEMP1, NENF, NEO1,
NET1, NEU1, NEURL1, NEURL3, NEXN, NFIC, NFIX, NFKBIB, NFKBID, NFS1, NFU1, NGDN, NGLY1, NHEJ1, NHLRC1, NHLRC2, NHLRC4, NIBAN1, NIBAN3, NICN1, NICOL1, NID1, NID2, NIF3L1, NIFK,
NIM1K, NINL, NIPAL1, NIPBL, NIPSNAP1, NIPSNAP2, NIPSNAP3A, NISCH, NKAPD1, NKD1, NKIRAS1, NKRF, NKX3-2, NLE1, NLRC3, NLRX1, NMB, NME1, NME7, NME9, NMI, NMNAT1, NMT2, NMUR1, NNAT,
NOA1, NOC2L, NOC4L, NOCT, NODAL, NOL11, NOL4L, NOL7, NOL8, NOLC1, NOP14, NOP16, NOP2, NOP53, NOP58, NOP9, NOPCHAP1, NOS1AP, NOTCH1, NOXA1, NPDC1, NPHP1, NPL, NPPC, NPR3,
NPRL3, NPTXR, NQO1, NQO2, NR1H3, NR2C2, NR2C2AP, NR6A1, NRAS, NRDC, NRDE2, NRF1, NRG2, NRGN, NRIP1, NRIP3, NRM, NRP1, NRP2, NRXN2, NSA2, NSD2, NSDHL, NSMAF, NSMCE4A,
NSUN2, NSUN3, NSUN5, NSUN7, NT5C, NT5C3B, NTAN1, NTAQ1, NTMT1, NTN4, NTPCR, NTRK1, NUB1, NUBP1, NUBPL, NUDC, NUDT1, NUDT11, NUDT12, NUDT13, NUDT14, NUDT15, NUDT16, NUDT16L1, NUDT17,
NUDT18, NUDT19, NUDT2, NUDT22, NUDT3, NUDT5, NUDT7, NUDT8, NUDT9, NUF2, NUFIP1, NUMBL, NUP107, NUP133, NUP160, NUP188, NUP205, NUP214, NUP54, NUP62, NUP85, NUP88, NUP93, NVL, NXF1,
NXN, NXNL2, NXPH4, NXT1, NYAP1, OAF, OASL, OCA2, OCEL1, OCIAD1, OCRL, ODAD2, ODAD3, ODC1, ODF2L, OFD1, OGDH, OGFOD3, OIP5-AS1, OLA1, OLFML2B, OMA1, OPA1, OPA3, OPHN1,
OPTN, ORC1, ORC2, ORMDL2, OS9, OSBP2, OSBPL10, OSBPL11, OSBPL1A, OSBPL3, OSBPL7, OSBPL9, OSER1, OSGEP, OSGEPL1, OSM, OSR2, OSTC, OSTM1, OTOP2, OTUB2, OTUD4, OXA1L, OXCT1, OXLD1,
OXNAD1, OXSR1, OXT, P2RX5, P2RX5-TAX1BP3, P2RY1, P3H1, PABPC1L, PACRG, PACRGL, PACS2, PACSIN3, PAF1, PAFAH2, PAGR1, PAH, PAICS, PAK1, PAK1IP1, PAK2, PAK4, PALB2, PALD1, PAM, PANK3,
PAPSS1, PAPSS2, PAQR4, PARD3B, PARD6B, PARG, PARK7, PARP10, PARP14, PARP15, PARP3, PARPBP, PARVA, PASK, PATJ, PBK, PBRM1, PBX3, PC, PCBD1, PCBD2, PCBP1, PCBP4, PCCA, PCCB,
PCDH18, PCDH9, PCDHB5, PCDHGA10, PCDHGB2, PCDHGC3, PCED1A, PCGF1, PCGF3, PCGF6, PCID2, PCIF1, PCK2, PCLAF, PCMTD1, PCNP, PCNT, PCNX2, PCOLCE2, PCOTH, PCP4L1, PCSK4, PCSK5, PCSK7, PCTP,
PCYOX1L, PCYT2, PDAP1, PDCD10, PDCD11, PDCD2, PDCD2L, PDCD6, PDCL3, PDE1B, PDE5A, PDE6D, PDE8B, PDGFRL, PDHA1, PDHB, PDHX, PDK1, PDLIM5, PDLIM7, PDP1, PDSS1, PDSS2, PDXDC1, PDXDC2P-NPIPB14P,
PDXP, PDZD11, PDZD4, PDZD9, PEAK1, PEBP1, PECR, PEDS1, PEDS1-UBE2V1, PEF1, PEG10, PEMT, PEPD, PER2, PERP, PES1, PET100, PET117, PEX1, PEX11A, PEX11G, PEX13, PEX16, PEX19, PEX26,
PEX3, PEX39, PEX5, PEX6, PEX7, PFDN1, PFKL, PFKM, PFN2, PFN4, PGAP1, PGAP3, PGAP6, PGBD1, PGBD2, PGBD4, PGCKA1, PGD, PGF, PGLS, PGM2L1, PGM3, PGPEP1, PHB1, PHB2,
PHETA1, PHF1, PHF20, PHGDH, PHKA1, PHKA2, PHKB, PHKG2, PHLDA1, PHLDA2, PHLDB3, PHOSPHO1, PHPT1, PHTF1, PHTF2, PI4KA, PIANP, PIAS3, PIAS4, PICK1, PIDD1, PIGA, PIGB, PIGG, PIGH,
PIGM, PIGQ, PIGU, PIGV, PIGX, PIGZ, PIH1D2, PIK3AP1, PIK3R2, PIK3R3, PIK3R4, PIK3R6, PILRB, PIMREG, PIN4, PINK1, PINX1, PIP4K2C, PIP4P2, PIP5K1B, PIP5K1C, PIP5KL1, PIR, PISD, PITPNB,
PITPNC1, PITRM1, PKD2, PKMYT1, PKN1, PKN2, PKN3, PKP2, PLA2G4A, PLA2G4C, PLA2R1, PLAAT3, PLAAT4, PLAGL1, PLAGL2, PLBD2, PLCB1, PLCB2, PLCD3, PLCL1, PLCXD1, PLD1, PLD2, PLEK2, PLEKHA3,
PLEKHA7, PLEKHA8P1, PLEKHG1, PLEKHG3, PLEKHH1, PLEKHH2, PLEKHM1P1, PLEKHM3, PLEKHO1, PLGRKT, PLIN3, PLK1, PLK2, PLK4, PLOD3, PLPP1, PLPP5, PLRG1, PLS1, PLXNA3, PM20D1, PM20D2, PMEL, PMF1, PMF1-BGLAP,
PML, PMM1, PMM2, PMS2, PMS2P4, PMS2P5, PMVK, PNKP, PNMA2, PNMT, PNO1, PNPLA3, PNPLA4, PNPO, PNPT1, PNRC1, PNRC2, POC1A, POC5, PODXL, POFUT3, POGK, POGLUT3, POLA1, POLA2,
POLB, POLD1, POLD2, POLDIP2, POLE4, POLG2, POLH, POLL, POLM, POLQ, POLR1A, POLR1C, POLR1D, POLR1F, POLR1G, POLR1H, POLR2D, POLR2F, POLR2I, POLR2J3, POLR2J4, POLR2L, POLR3B, POLR3D, POLR3E,
POLR3F, POLR3H, POLR3K, POM121, POM121C, POMGNT2, POMK, POMT2, POMZP3, PON3, POP1, POP4, POP7, POR, PORCN, POU2AF1, PPARA, PPCDC, PPCS, PPDPF, PPFIA2, PPFIA3, PPFIBP1, PPFIBP2, PPIB,
PPID, PPIE, PPIF, PPIH, PPIL3, PPIL6, PPM1F, PPM1G, PPM1H, PPM1J, PPP1R12C, PPP1R13B, PPP1R36, PPP1R37, PPP1R3C, PPP1R42, PPP2R3B, PPP2R3C, PPP2R5B, PPP2R5E, PPP6R2, PPWD1, PQBP1, PRAC2, PRC1,
PRCC, PRCP, PRDM10-DT, PRDM15, PRDX5, PRDX6, PRELID2, PREPL, PRH1-PRR4, PRICKLE1, PRICKLE4, PRIM2, PRKAA1, PRKACA, PRKAG2, PRKAR2B, PRKCI, PRKCSH, PRKCZ, PRKDC, PRKN, PRKRIP1, PRMT1, PRMT5, PRMT7,
PRMT9, PRNP, PROK2, PRORP, PRORSD1P, PROSER2, PROSER3, PRPF18, PRPF38A, PRPF4, PRPSAP1, PRR11, PRR12, PRR14, PRR19, PRR34, PRR5-ARHGAP8, PRR7, PRRT4, PRSS22, PRSS30P, PRTFDC1, PRXL2A, PRXL2C, PSAT1,
PSD3, PSEN1, PSEN2, PSKH1, PSMA3, PSMA8, PSMB7, PSMC2, PSMC3IP, PSMC5, PSMD10, PSMD13, PSMD2, PSMD3, PSMD4, PSMD7, PSME3IP1, PSMG3, PSPC1, PSRC1, PSTPIP2, PTCD1, PTCD2, PTCD3, PTENP1,
PTER, PTGDR, PTGER3, PTGER4, PTGR2, PTK2, PTMS, PTPA, PTPDC1, PTPN12, PTPN13, PTPN18, PTPN23, PTPRCAP, PTPRU, PTRH1, PTRH2, PTRHD1, PTS, PUDP, PUF60, PUM3, PURG, PUS3, PVR,
PWP2, PWWP2A, PWWP2B, PXDC1, PXMP4, PXT1, PXYLP1, PYCR1, PYCR2, PYGL, PYGO2, PYROXD1, PYROXD2, QARS, QDPR, QNG1, QPCTL, QRSL1, QSER1, QSOX1, QTGAL, QTMAN, QTRT2, R3HDM1, R3HDM4,
RAB11B, RAB11FIP2, RAB11FIP3, RAB11FIP5, RAB15, RAB19, RAB20, RAB23, RAB26, RAB27A, RAB27B, RAB28, RAB2B, RAB35, RAB36, RAB39A, RAB3A, RAB3B, RAB3D, RAB40B, RAB4B, RAB4B-EGLN2, RAB5A, RAB5C, RAB8A,
RABAC1, RABEPK, RABGAP1L, RABGEF1, RABIF, RABL2A, RABL2B, RAC3, RACGAP1, RAD1, RAD17, RAD18, RAD51, RAD51AP1, RAD54B, RAD54L, RAD9A, RADX, RAET1G, RAET1K, RAI14, RALBP1, RALGDS, RAMAC, RAN,
RANBP1, RANBP10, RANBP2, RANGRF, RAP1A, RAP1GAP, RAP1GDS1, RAPGEF4, RAPGEFL1, RARG, RARS1, RASA1, RASD1, RASD2, RASL11B, RASSF2, RASSF5, RASSF7, RAVER2, RB1, RB1CC1, RBAK, RBAK-RBAKDN, RBBP4, RBBP5,
RBBP7, RBBP8, RBFOX2, RBM10, RBM11, RBM12B-AS1, RBM18, RBM19, RBM22, RBM24, RBM25, RBM41, RBM42, RBM43, RBM7, RBM8A, RBMS2, RBMX2, RBP7, RCAN1, RCAN2, RCBTB1, RCC1L, RCOR2, RCOR3,
RDH10, RDH14, RDM1, RDX, REC8, RECK, RECQL4, RECQL5, REEP2, REEP4, RELA, RELB, RELL2, REPS2, RER1, RERG, RETSAT, REV1, REV3L, REX1BD, RFC2, RFC3, RFC4, RFK, RFNG,
RFT1, RFWD3, RFX3, RFX5, RFX7, RFX8, RFXANK, RGS1, RGS14, RGS16, RGS2, RGS5, RGS9, RGS9BP, RHBG, RHEB, RHEBL1, RHNO1, RHOB, RHOD, RHOT2, RHOV, RHPN1, RIBC2, RIC1,
RIC3, RIC8A, RIC8B, RICTOR, RIDA, RIIAD1, RILPL1, RIMKLB, RIMS3, RING1, RINL, RIOK2, RIOX2, RIPK3, RIPPLY3, RITA1, RLIG1, RLIM, RMI2, RMND5A, RMND5B, RMP64, RNASE6, RNASEH1, RND1,
RND2, RNF11, RNF121, RNF123, RNF135, RNF138P1, RNF139, RNF141, RNF144B, RNF146, RNF149, RNF169, RNF187, RNF2, RNF207, RNF25, RNF26, RNF32-DT, RNF39, RNF40, RNF44, RNFT2, RNGTT, RNLS, RNMT,
RNPEP, RNPS1, RNU6ATAC, ROCK1P1, ROGDI, ROMO1, ROPN1L, ROR1, RORB, RP9, RP9P, RPA1, RPA2, RPAIN, RPAP1, RPAP2, RPAP3, RPF1, RPF2, RPGR, RPGRIP1L, RPL23, RPL23A, RPL23AP7, RPL23AP82,
RPL24, RPL26L1, RPL27, RPL27A, RPL28, RPL32P3, RPL35A, RPL36A, RPL36A-HNRNPH2, RPL37A, RPL39L, RPL7A, RPL7L1, RPL9, RPLP0, RPP25L, RPP30, RPP40, RPPH1, RPRM, RPS12, RPS2, RPS21, RPS23, RPS26,
RPS27L, RPS28, RPS2P32, RPS5, RPS6KA1, RPS6KA2, RPS6KA4, RPS6KB1, RPS6KC1, RPS7, RPUSD1, RPUSD3, RPUSD4, RRAGC, RRAGD, RRM2, RRN3, RRN3P2, RRN3P3, RRP1, RRP15, RRP1B, RRP7A, RRP7BP, RRP9,
RSAD1, RSL1D1, RSPH14, RSPH3, RSPH4A, RSPRY1, RSU1, RTF1, RTKN, RTL5, RTL6, RTL8A, RTL8C, RTN4IP1, RTN4RL1, RTRAF, RTTN, RUFY1, RUFY4, RUMY2, RUNDC3B, RUSF1, RUVBL1, RWDD4, RXYLT1,
RYK, S100P, S100PBP, S1PR5, SAC3D1, SACK1F, SAMD1, SAMD3, SAMD4B, SAMM50, SAMSN1, SAP130, SAP18, SAP30, SAP30BP, SARM1, SARS2, SASS6, SAT1, SAV1, SAYSD1, SBDSP1, SCAMP1, SCAMP5, SCAND3,
SCAP, SCARB1, SCARB2, SCARNA16, SCARNA17, SCARNA2, SCCPDH, SCD, SCD5, SCFD1, SCFD2, SCIN, SCLY, SCML2, SCN5A, SCP2, SCPEP1, SCRIB, SCRN2, SCYL2, SDC4, SDF2L1, SDF4, SDHAF2, SDHAP2,
SDHAP3, SDK1, SDR39U1, SDR42E1, SEC14L1, SEC14L5, SEC22A, SEC22B, SEC23A, SEC23IP, SEC24A, SEC24D, SEC61A2, SEC61B, SEC61G, SECISBP2L, SECTM1, SEH1L, SELENOH, SELENOI, SELENOK, SELENOM, SELENOV, SELENOW, SEMA3A,
SEMA3F, SEMA4B, SEMA4F, SEMA5B, SEMA6C, SEMA7A, SENP2, SENP3, SENP3-EIF4A1, SEPHS1, SEPSECS, SEPTIN11, SEPTIN3, SEPTIN7P2, SEPTIN7P9, SEPTIN8, SEPTIN9, SERAC1, SERF2, SERGEF, SERHL, SERHL2, SERPINE2, SESN1, SESN3,
SETD2, SETD3, SETD4, SETD7, SETDB1, SF3B2, SF3B3, SF3B6, SFR1, SFSWAP, SFXN4, SGCE, SGMS1, SGO1, SGO2, SGPL1, SGSH, SGSM1, SGSM3, SH2B1, SH2D4A, SH2D5, SH3BGR, SH3BGRL2, SH3KBP1,
SH3PXD2A, SH3PXD2B, SH3YL1, SHARPIN, SHB, SHBG, SHC1, SHC4, SHCBP1, SHISA2, SHISA5, SHMT1, SHMT2, SHOC2, SHPK, SHQ1, SHROOM1, SHTN1, SIAH1, SIDT2, SIKE1, SIL1, SIM2, SIN3B, SIPA1L3,
SIRAL1, SIRT2, SIRT3, SIRT4, SIVA1, SIX2, SIX5, SKA1, SKA2, SKA3, SKAP2, SKIC8, SKIDA1, SKP2, SLAMF8, SLC10A3, SLC10A7, SLC11A2, SLC12A2, SLC12A9, SLC15A3, SLC16A1, SLC16A10, SLC16A2, SLC16A5,
SLC17A5, SLC18B1, SLC19A2, SLC1A1, SLC22A15, SLC22A17, SLC22A4, SLC25A1, SLC25A14, SLC25A15, SLC25A16, SLC25A19, SLC25A20, SLC25A23, SLC25A27, SLC25A33, SLC25A36, SLC25A4, SLC25A40, SLC25A42, SLC25A43, SLC25A44, SLC25A46, SLC25A5-AS1, SLC25A53,
SLC25A6, SLC26A11, SLC26A2, SLC26A6, SLC27A1, SLC27A2, SLC27A3, SLC27A4, SLC29A2, SLC29A3, SLC2A12, SLC2A13, SLC2A4, SLC2A6, SLC2A8, SLC30A6, SLC30A7, SLC31A1, SLC31A2, SLC33A2, SLC35A2, SLC35A3, SLC35B1, SLC35B3, SLC35D4,
SLC35E1, SLC35E2B, SLC35E4, SLC35F6, SLC35G2, SLC36A4, SLC37A2, SLC38A10, SLC38A9, SLC39A1, SLC39A11, SLC39A13, SLC39A14, SLC39A3, SLC39A6, SLC40A1, SLC41A1, SLC43A1, SLC43A2, SLC44A1, SLC46A1, SLC47A1, SLC48A1, SLC49A4, SLC4A11,
SLC4A4, SLC4A8, SLC50A1, SLC52A2, SLC5A6, SLC60A2, SLC66A1, SLC66A3, SLC67A2, SLC68A1, SLC6A20, SLC6A4, SLC71A2, SLC71A3P, SLC75A1, SLC7A1, SLC7A11, SLC7A6OS, SLC9A3-OT1, SLC9A7, SLC9A9, SLC9B1, SLCO4A1, SLFN12, SLITRK5,
SLMAP, SLX4, SLX4IP, SMAD3, SMAD5, SMAD6, SMAGP, SMARCA1, SMARCAL1, SMARCC1, SMARCD1, SMARCD3, SMC1B, SMC2, SMC6, SMCO4, SMCR8, SMG5, SMG6, SMIM10L2A, SMIM10L2B, SMIM13, SMIM14, SMIM15, SMIM19,
SMIM20, SMIM26, SMIM29, SMIM7, SMIM8, SMPD1, SMPD2, SMPD3, SMPDL3B, SMTN, SMU1, SMUG1, SMYD2, SMYD4, SMYD5, SNAI1, SNAI2, SNAP23, SNAP25, SNAP29, SNAPC1, SNAPC2, SNAPIN, SNCB, SNF8,
SNHG10, SNHG20, SNHG4, SNORA13, SNORA14B, SNORA16A, SNORA21, SNORA24, SNORA26, SNORA31, SNORA50C, SNORA71D, SNORA78, SNORA7A, SNORA84, SNORA9, SNORD108, SNORD116-1, SNORD116-18, SNORD116-5, SNORD21, SNORD27, SNORD28, SNORD29, SNORD45A,
SNORD46, SNORD49A, SNORD50A, SNORD55, SNORD58A, SNORD58B, SNORD58C, SNORD59A, SNORD60, SNORD61, SNORD68, SNRNP25, SNRNP27, SNRNP48, SNRPD1, SNRPD2, SNRPE, SNTA1, SNUPN, SNX13, SNX15, SNX17, SNX20, SNX21, SNX24,
SNX27, SNX29, SNX3, SNX32, SNX4, SNX7, SNX9, SOAT2, SOBP, SOCS5, SOD2, SON, SORBS1, SORD, SORT1, SOS2, SOWAHA, SOX12, SOX2, SOX30, SOX7, SP2, SP5, SPA17, SPACA9,
SPAG5, SPAG5-AS1, SPAG9, SPATA13, SPATA2, SPATA20, SPATA24, SPATA2L, SPATA32, SPATA33, SPATA4, SPATA6, SPATA6L, SPATA7, SPATS2, SPC24, SPC25, SPCS1, SPDYA, SPECC1L, SPEF2, SPG21, SPHK1, SPICE1, SPIDR,
SPIN2B, SPINDOC, SPINK2, SPINT2, SPIRE1, SPMIP4, SPNS3, SPON1, SPOPL, SPOUT1, SPPL2B, SPR, SPRED1, SPRING1, SPRY2, SPRY3, SPRY4, SPRYD3, SPRYD4, SPRYD7, SPSB3, SPTAN1, SPTBN5, SPTSSA, SRBD1,
SRCAP, SRD5A1, SREK1IP1, SRFBP1, SRGAP1, SRGAP3, SRP72, SRP9, SRPK2, SRPRA, SRR, SRSF11, SRSF12, SRSF6, SSBP1, SSH1, SSH3, SSNA1, SSR1, SSR2, SSR4, SSU72, ST13, ST20, ST20-AS1,
ST20-MTHFS, ST3GAL2, ST3GAL3, ST3GAL4, ST6GALNAC2, ST6GALNAC3, ST7-AS1, ST7-OT4, ST8SIA6, STAC2, STAG1, STAG3, STAG3L2, STAG3L4, STAMBP, STAR, STARD10, STARD3NL, STARD4, STARD9, STAT2, STAT6, STAU2, STBD1, STEAP1,
STIL, STIP1, STK11IP, STK25, STK26, STK32B, STK32C, STK36, STK40, STON1, STON1-GTF2A1L, STOX1, STPG2, STRA13, STRADA, STRAP, STRBP, STRIP2, STRN, STT3A, STX12, STX2, STX3, STX4, STX7,
STX8, STXBP3, STXBP4, STXBP5, STYK1, STYXL1, SUB1, SUCLG1, SUCLG2, SUGP2, SUGT1, SUGT1P1, SUGT1P3, SULT1A1, SUMF1, SUMF2, SUMO2, SUMO3, SUPT20H, SUPT4H1, SUPT7L, SUPV3L1, SURF1, SURF2, SURF4,
SURF6, SUSD1, SUSD4, SUV39H1, SUV39H2, SV2B, SVBP, SVIL, SWAP70, SWT1, SYCE2, SYDE1, SYDE2, SYMPK, SYNGR1, SYNJ2, SYNJ2BP, SYNJ2BP-COX16, SYP, SYPL2, SYT3, SYT5, SYT6, SYTL1, TAB3,
TACO1, TADA2A, TADA3, TAF10, TAF1B, TAF1C, TAF2, TAF3, TAF5L, TAF6, TAF6L, TAF9, TAF9B, TALDO1, TAMALIN, TANGO6, TARP, TARS2, TASOR2, TASP1, TATDN1, TAX1BP3, TBC1D1, TBC1D13, TBC1D15,
TBC1D17, TBC1D19, TBC1D2, TBC1D22A, TBC1D23, TBC1D24, TBC1D31, TBC1D32, TBC1D4, TBC1D7, TBC1D8, TBC1D9B, TBCB, TBCD, TBCE, TBL2, TBL3, TBR1, TBX1, TBX3, TBX6, TCEAL3, TCEAL4, TCEANC, TCEANC2,
TCF12, TCF24, TCF25, TCF3, TCF7L1, TCN2, TCOF1, TCP1, TCP11L1, TCTN1, TCTN2, TDG, TDP1, TDP2, TDRD7, TDRKH, TEC, TECPR2, TEDC2, TEKT1, TELO2, TENT2, TENT5A, TENT5B, TEP1,
TEPSIN, TESC, TESK1, TET2, TEX264, TFAM, TFAP4, TFB1M, TFCP2, TFDP2, TFIP11, TFPT, TGFA, TGFB3, TGIF1, TGIF2-RAB5IF, TGS1, THAP10, THAP12, THAP2, THAP7, THAP7-AS1, THAP8, THBS1, THG1L,
THNSL2, THOC1, THOC5, THOC7, THRAP3, THSD1P1, THUMPD2, THUMPD3, THYN1, TIAM1, TICAM1, TICAM2, TICRR, TIFA, TIGD3, TIGD4, TIGD6, TIMCC, TIMELESS, TIMM10, TIMM17A, TIMM17B, TIMM21, TIMM22, TIMM23,
TIMM29, TIMM44, TIMM8A, TIMP1, TIPARP-AS1, TIPIN, TIPRL, TIRAP, TJAP1, TK1, TKFC, TLCD3A, TLCD4-RWDD3, TLE1, TLE2, TLK2, TLR1, TLR3, TLR6, TLR9, TM2D1, TM2D2, TM9SF1, TM9SF2, TM9SF3,
TMA16, TMA7, TMCO1, TMCO4, TMED1, TMED2, TMED3, TMED4, TMED9, TMEM101, TMEM106A, TMEM106C, TMEM107, TMEM117, TMEM120A, TMEM120B, TMEM126A, TMEM127, TMEM128, TMEM132A, TMEM134, TMEM138, TMEM141, TMEM143, TMEM144,
TMEM147, TMEM14B, TMEM154, TMEM158, TMEM160, TMEM161A, TMEM161B, TMEM167A, TMEM167B, TMEM169, TMEM170B, TMEM177, TMEM179B, TMEM18, TMEM183A, TMEM183BP, TMEM186, TMEM192, TMEM198B, TMEM200B, TMEM201, TMEM203, TMEM205, TMEM208, TMEM209,
TMEM216, TMEM219, TMEM220, TMEM222, TMEM223, TMEM229B, TMEM230, TMEM232, TMEM234, TMEM237, TMEM244, TMEM25, TMEM250, TMEM255B, TMEM256, TMEM256-PLSCR3, TMEM258, TMEM266, TMEM267, TMEM35B, TMEM38B, TMEM39B, TMEM41B, TMEM42, TMEM44,
TMEM45A, TMEM50A, TMEM50B, TMEM52, TMEM53, TMEM59, TMEM59L, TMEM60, TMEM67, TMEM68, TMEM79, TMEM87A, TMEM87B, TMEM9, TMEM91, TMEM94, TMEM97, TMOD1, TMPPE, TMSB15A, TMSB15B, TMTC2, TMTC3, TMTC4, TMUB2,
TMX1, TMX4, TNFAIP1, TNFRSF13C, TNFRSF4, TNFRSF6B, TNFRSF8, TNFSF13B, TNKS2, TNRC6B, TNS2, TOB2, TOLLIP, TOM1L2, TOMM20L, TOMM22, TOMM40, TOMM5, TOMM7, TOMM70, TONSL, TOP1MT, TOP2A, TOP2B, TOP3A,
TOP6BL, TOPBP1, TOR2A, TOR3A, TOR4A, TOX2, TOX4, TP53, TP53BP1, TP53BP2, TP53INP2, TP53TG1, TPBG, TPD52, TPD52L2, TPGS1, TPGS2, TPR, TPRG1L, TPRKB, TPST1, TRAF2, TRAF3IP2-AS1, TRAF4, TRAIP,
TRANK1, TRAP1, TRAPPC1, TRAPPC10, TRAPPC12, TRAPPC13, TRAPPC14, TRAPPC2, TRAPPC2B, TRAPPC2L, TRAPPC5, TRAPPC8, TREML2, TRIAP1, TRIM17, TRIM2, TRIM23, TRIM24, TRIM32, TRIM36, TRIM37, TRIM41, TRIM45, TRIM56, TRIM6-TRIM34,
TRIM61, TRIM62, TRIM68, TRIO, TRIP12, TRMT10A, TRMT11, TRMT13, TRMT1L, TRMT2A, TRMT44, TRMT6, TRMT61A, TRNAU1AP, TRNT1, TROAP, TRPC1, TRPT1, TRUB1, TRUB2, TSC1, TSC2, TSC22D1, TSC22D3, TSEN2,
TSEN34, TSEN54, TSG101, TSGA10, TSHZ1, TSHZ3, TSKU, TSNARE1, TSPAN15, TSPAN17, TSPAN3, TSPAN31, TSPAN32, TSPAN4, TSPAN6, TSPAN7, TSPAN9, TSPYL3, TSPYL4, TSPYL5, TSR2, TSR3, TST, TTBK2, TTC17,
TTC21A, TTC23L, TTC27, TTC28-AS1, TTC33, TTC38, TTC39C, TTC4, TTC8, TTF1, TTF2, TTI2, TTK, TTLL1, TTLL11, TTLL12, TTLL13, TTLL3, TTLL5, TTLL6, TTLL7, TTLL9, TTPAL, TUBA1A, TUBA1C,
TUBB4A, TUBB4B, TUBBP5, TUBD1, TUBE1, TUBG2, TUBGCP3, TUBGCP4, TUBGCP5, TUFM, TUFT1, TULP3, TUT1, TUT4, TUT7, TVP23B, TVP23C, TVP23C-CDRT4, TWF1, TWNK, TWSG1, TXLNB, TXLNG, TXN, TXN2,
TXNDC16, TXNDC17, TXNDC5, TXNL4A, TXNRD3, TYK2, TYMSOS, TYRO3, TYW2, TYW5, UAP1, UBA1, UBA7, UBAC1, UBALD1, UBAP1, UBAP2, UBAP2L, UBE2C, UBE2D4, UBE2E2, UBE2G2, UBE2K, UBE2Q2P1, UBE2S,
UBE2V2, UBE2W, UBE3B, UBL5, UBL7, UBLCP1, UBN1, UBR4, UBR7, UBTD2, UBXN1, UBXN10, UBXN11, UBXN2A, UBXN6, UBXN7, UCHL3, UCHL5, UCKL1, UCP1, UFL1, UFM1, UIMC1, ULBP3, ULK2,
UMODL1, UMPS, UNC13B, UNC50, UNC93B1, UPP1, UQCC2, UQCR10, UQCR11, UQCRC2, UQCRFS1, UQCRQ, URB1, URB1-DT, URB2, URGCP, URM1, UROD, USE1, USF1, USF3, USP13, USP18, USP2, USP21,
USP27X, USP31, USP32, USP34, USP4, USP42, USP43, USP49, USP5, USP51, USP53, USP6NL, USPL1, UTP14A, UTP15, UTP18, UTP20, UTP3, UTP4, UTP6, UVRAG, UVSSA, UXT, VAC14, VAMP5,
VAMP7, VANGL2, VASH1, VBP1, VCF1, VCPKMT, VDR, VEGFA, VEZT, VIPAS39, VIPR2, VMA12, VMA22, VMAC, VMP1, VNN2, VPS11, VPS13B, VPS13C, VPS16, VPS25, VPS26A, VPS28, VPS33A, VPS33B,
VPS35L, VPS37A, VPS37B, VPS37C, VPS37D, VPS39, VPS41, VPS45, VPS4A, VPS4B, VPS53, VPS54, VRK3, VSIG10, VTI1A, VTRNA1-1, VTRNA2-1, VWA3B, VWA8, WARS1, WARS2, WASH2P, WASHC2A, WASHC3, WBP11,
WBP1L, WBP2, WBP2NL, WDFY2, WDFY3, WDFY3-AS2, WDPCP, WDR18, WDR19, WDR20, WDR25, WDR26, WDR3, WDR35, WDR37, WDR38, WDR4, WDR45, WDR48, WDR5, WDR53, WDR54, WDR55, WDR5B, WDR6,
WDR62, WDR81, WDR86, WDR90, WDR91, WDR93, WDSUB1, WFS1, WIPF2, WIZ, WNK3, WNT10A, WNT3, WRAP73, WRN, WSCD1, WWC2, WWC2-AS2, WWTR1-AS1, XAB2, XKR8, XPO5, XPOT, XRCC1, XRCC2,
XRCC4, XRCC6, XRN2, XTBD1, XXYLT1, YAE1, YAF2, YDJC, YEATS4, YIF1A, YIPF1, YIPF3, YIPF4, YIPF6, YJU2, YJU2B, YME1L1, YOD1, YPEL1, YPEL2, YPEL3, YRDC, YWHAH-AS1, YY1AP1, ZBBX,
ZBED3, ZBED6, ZBED8, ZBTB16, ZBTB17, ZBTB21, ZBTB26, ZBTB37, ZBTB39, ZBTB40, ZBTB45, ZBTB47, ZBTB49, ZBTB5, ZBTB7A, ZBTB8B, ZC2HC1A, ZC2HC1C, ZC3H14, ZC3H18, ZC3H3, ZC3H6, ZC3H8, ZC3HAV1L, ZC3HC1,
ZCCHC10, ZCCHC24, ZCCHC4, ZCCHC9, ZDHHC1, ZDHHC12, ZDHHC13, ZDHHC14, ZDHHC15, ZDHHC17, ZDHHC20, ZDHHC23, ZDHHC3, ZDHHC4, ZDHHC6, ZDHHC7, ZDHHC8, ZER1, ZFAND2B, ZFAND4, ZFAT, ZFC3H1, ZFHX4, ZFP1, ZFP14,
ZFP3, ZFP30, ZFP37, ZFP41, ZFP62, ZFP64, ZFP69, ZFP69B, ZFP82, ZFP90, ZFPL1, ZFTA, ZFYVE1, ZFYVE16, ZFYVE9, ZGRF1, ZIC2, ZIK1, ZKSCAN1, ZKSCAN2, ZMAT2, ZMAT3, ZMIZ1, ZMYM4, ZMYM5,
ZMYM6, ZMYND10, ZMYND15, ZMYND19, ZNF114, ZNF121, ZNF133, ZNF142, ZNF143, ZNF146, ZNF148, ZNF155, ZNF16, ZNF160, ZNF165, ZNF17, ZNF18, ZNF180, ZNF181, ZNF195, ZNF197, ZNF20, ZNF202, ZNF204P, ZNF211,
ZNF212, ZNF213, ZNF215, ZNF222, ZNF223, ZNF227, ZNF23, ZNF230, ZNF234, ZNF235, ZNF24, ZNF248, ZNF250, ZNF254, ZNF257, ZNF266, ZNF273, ZNF275, ZNF28, ZNF280B, ZNF283, ZNF284, ZNF285, ZNF286A, ZNF286B,
ZNF287, ZNF3, ZNF30, ZNF300, ZNF302, ZNF318, ZNF319, ZNF321P, ZNF322, ZNF324, ZNF324B, ZNF329, ZNF331, ZNF333, ZNF334, ZNF337, ZNF33B, ZNF341, ZNF343, ZNF345, ZNF35, ZNF354A, ZNF354B, ZNF354C, ZNF365,
ZNF367, ZNF382, ZNF385A, ZNF391, ZNF396, ZNF397, ZNF398, ZNF408, ZNF41, ZNF415, ZNF417, ZNF420, ZNF425, ZNF426, ZNF428, ZNF43, ZNF431, ZNF432, ZNF433, ZNF438, ZNF440, ZNF441, ZNF442, ZNF444, ZNF446,
ZNF45, ZNF451, ZNF461, ZNF468, ZNF471, ZNF473, ZNF473CR, ZNF480, ZNF484, ZNF485, ZNF486, ZNF487, ZNF493, ZNF496, ZNF503, ZNF503-AS2, ZNF510, ZNF513, ZNF517, ZNF519, ZNF524, ZNF525, ZNF528, ZNF529, ZNF530,
ZNF532, ZNF540, ZNF544, ZNF546, ZNF547, ZNF557, ZNF559, ZNF559-ZNF177, ZNF561, ZNF565, ZNF569, ZNF571, ZNF572, ZNF573, ZNF574, ZNF576, ZNF579, ZNF585B, ZNF589, ZNF592, ZNF593, ZNF594, ZNF600, ZNF605, ZNF611,
ZNF613, ZNF616, ZNF619, ZNF620, ZNF621, ZNF623, ZNF624, ZNF628, ZNF630, ZNF639, ZNF644, ZNF653, ZNF655, ZNF658, ZNF664, ZNF664-RFLNA, ZNF667, ZNF670, ZNF670-ZNF695, ZNF672, ZNF674, ZNF675, ZNF677, ZNF678, ZNF681,
ZNF684, ZNF687, ZNF688, ZNF69, ZNF692, ZNF696, ZNF7, ZNF70, ZNF700, ZNF701, ZNF702P, ZNF703, ZNF706, ZNF707, ZNF71, ZNF710, ZNF714, ZNF717, ZNF721, ZNF724, ZNF726, ZNF727, ZNF738, ZNF74, ZNF747,
ZNF749, ZNF75D, ZNF76, ZNF763, ZNF764, ZNF768, ZNF77, ZNF770, ZNF773, ZNF774, ZNF775, ZNF778, ZNF780A, ZNF781, ZNF785, ZNF786, ZNF787, ZNF789, ZNF79, ZNF790, ZNF793, ZNF799, ZNF808, ZNF81, ZNF823,
ZNF836, ZNF837, ZNF843, ZNF844, ZNF845, ZNF846, ZNF850, ZNF853, ZNF860, ZNF862, ZNF875, ZNF878, ZNF880, ZNF92, ZNG1B, ZNG1C, ZNG1E, ZNHIT1, ZNRF1, ZNRF3, ZPBP, ZRSR2, ZSCAN16, ZSCAN21, ZSCAN22,
ZSCAN23, ZSCAN29, ZSCAN31, ZSWIM1, ZSWIM2, ZSWIM3, ZW10, ZWINT, ZXDA, ZXDB, ZYG11A, ZZEF1
